Organism: Mus musculus
Source: miEAA, miRBase Cluster precursor

microRNAs (2):
mmu-mir-142b mmu-mir-142a

microRNA set: chr11 87756841 87756927
